# GOBP_RETINAL_CELL_APOPTOTIC_PROCESS

Organism: Mus musculus
Source: MSigDB 2026.2.Mm, GO biological process

retinal cell apoptotic process

Members (6):
Igf1, Ptger2, Gdf6, Pde6b, Zfp110, Akt2

Exact source: GO:1990009
